Scapular exostoses
Homo sapiens, Human Phenotype Ontology gene annotations

The presence of multiple exostoses on the scapula. An exostosis is a benign growth the projects outward from the bone surface. It is capped by cartilage.

Identifier: HP:0000918
Synonyms: Scapulae exostoses; Shoulder bone exostoes
Parent terms: is a Abnormal scapula morphology; is a Exostoses

Genes with this phenotype in their diseases (2):
- EXT1 (exostosin glycosyltransferase 1): Multiple osteochondromas (ORPHA:321, very rare); exostoses, multiple, type 1 (OMIM:133700)
- EXT2 (exostosin glycosyltransferase 2): Multiple osteochondromas (ORPHA:321, very rare); exostoses, multiple, type 2 (OMIM:133701)
